Organism: Homo sapiens
Source: Harmonizome dataset GO Biological Process Annotations 2015
Set type: biological process

Genes (1):
STAT5A

Gene set: positive regulation of mast cell differentiation
Any process that increases the rate, frequency or extent of mast cell differentiation, the process in which a relatively unspecialized myeloid precursor cell acquires the specialized features of a mast cell. A mast cell is a cell that is found in almost all tissues containing numerous basophilic granules and capable of releasing large amounts of histamine and heparin upon activation. (Gene Ontology, GO_0060376)
Link: http://amigo.geneontology.org/amigo/term/GO:0060376
